AP-3 adaptor complex
Danio rerio, Gene Ontology annotations

A heterotetrameric AP-type membrane coat adaptor complex that consists of beta3, delta, mu3 and sigma3 subunits and is found associated with endosomal membranes. AP-3 does not appear to associate with clathrin in all organisms. In at least humans, the AP-3 complex can be heterogeneric due to the existence of multiple subunit isoforms encoded by different genes (beta3A and beta3B, mu3A and mu3B, and sigma3A and sigma3B).

Identifier: GO:0030123
Parent terms: is a AP-type membrane coat adaptor complex
Aspect: cellular component
Evidence codes: IEA electronic annotation

Genes annotated directly (3):
- ap3b2 (adaptor related protein complex 3 subunit beta 2): part of, IEA
- ap3b1a (adaptor related protein complex 3 subunit beta 1a): part of, IEA
- ap3d1 (adaptor related protein complex 3 subunit delta 1): part of, IEA
